Gene list: retinal cone cell differentiation (GO:0042670)
Species: Danio rerio
Database: FishEnrichr library GO Biological Process GeneRIF Predicted zscore
Set type: genes predicted for the term from their co-expression with genes already linked to it

Genes (59):
- ajuba (ajuba LIM protein)
- akt2 (AKT serine/threonine kinase 2)
- bdh2 (3-hydroxybutyrate dehydrogenase 2)
- calb2b (calbindin 2b)
- cdc14aa (cell division cycle 14Aa)
- cdh2 (cadherin 2, type 1, N-cadherin (neuronal))
- cep290 (centrosomal protein 290)
- cntn1b (contactin 1b)
- crb1 (crumbs cell polarity complex component 1)
- crb2a (crumbs cell polarity complex component 2a)
- dusp6 (dual specificity phosphatase 6)
- elovl4b (ELOVL fatty acid elongase 4b)
- fezf2 (FEZ family zinc finger 2)
- foxo4 (forkhead box O4)
- fscn2b (fascin actin-bundling protein 2, retinal b)
- fus (FUS DNA/RNA binding protein)
- gatd3l (glutamine amidotransferase class 1 domain containing 3, like)
- gbx2 (gastrulation brain homeobox 2)
- gja10b (gap junction protein alpha 10 b)
- gjd2b (gap junction protein delta 2b)
- guca1ab.1 (guanylate cyclase activator 1Ab.1)
- hmx1 (H6 family homeobox 1)
- hs3st3l (heparan sulfate (glucosamine) 3-O-sulfotransferase 3-like)
- inab (internexin neuronal intermediate filament protein, alpha b)
- inhbb (inhibin subunit beta B)
- irx4a (iroquois homeobox 4a)
- isl1a (ISL LIM homeobox 1a)
- jam3b (junctional adhesion molecule 3b)
- lhx4 (LIM homeobox 4)
- macf1a (microtubule actin crosslinking factor 1a)
- myh10 (myosin, heavy chain 10, non-muscle)
- myo18aa (myosin XVIIIAa)
- myo1b (myosin IB)
- ndrg1b (N-myc downstream regulated 1b)
- nme2a (NME/NM23 nucleoside diphosphate kinase 2a)
- nrl (neural retina leucine zipper)
- opn1lw1 (opsin 1 (cone pigments), long-wave-sensitive, 1)
- opn1lw2 (opsin 1 (cone pigments), long-wave-sensitive, 2)
- opn4.1 (opsin 4.1)
- pals1a (protein associated with LIN7 1, MAGUK p55 family member a)
- pax6a (paired box 6a)
- pax6b (paired box 6b)
- pde6c (phosphodiesterase 6C, cGMP-specific, cone, alpha prime)
- prnpa (prion protein a (Kanno blood group))
- rbp3 (retinol binding protein 3)
- rho (rhodopsin)
- rhol (rhodopsin, like)
- sema6d (semaphorin 6D)
- six3b (SIX homeobox 3b)
- six7 (SIX homeobox 7)
- slc6a9 (solute carrier family 6 member 9)
- sox5 (SRY-box transcription factor 5)
- tbx2b (T-box transcription factor 2b)
- tfap2a (transcription factor AP-2 alpha)
- thrb (thyroid hormone receptor beta)
- unc119a1 (unc-119 lipid binding chaperone a1)
- vsx1 (visual system homeobox 1 homolog, chx10-like)
- vsx2 (visual system homeobox 2)
- yap1 (Yes1 associated transcriptional regulator)
